microRNA set: LCN10
Species: Homo sapiens
Database: miEAA, miRTarBase mature

microRNAs (3):
hsa-miR-5007-5p, hsa-miR-215-5p, hsa-miR-192-5p
